Basophill count 30160
Homo sapiens, Enrichr library UK Biobank GWAS v1

Set type: genes mapped to variants associated with a trait
Resource: https://www.ukbiobank.ac.uk/tag/gwas/

Genes (54):
DEFA1 MTPN IQGAP1 CCR3 ZFPM1 LARP4B GALC CCR1 LMNB1 ACKR1 EVX1 SKIC2 BIN2 SLC22A4 IER3 RPN1 ZYX CEBPE AZU1 PPP2R5A DSTYK PRKAB1 VMP1 PLCL2 CXCR2
CDK6 HLA-DRA PLEK HLA-C APBB1IP SCD5 DEFA5 AFF2 YWHAB RASGRP4 PRKDC BCL2 CEBPA WAC CREB5 GLCCI1 NAA25 NID1 HBS1L PSMD3 TENT5A HLA-DRB1 P2RY2 SH2B3 FAM53B
NHERF1 NAA30 TRIM26 SPIDR
